Organism: Saccharomyces cerevisiae S288C
Source: Alliance of Genome Resources disease annotations
Evidence codes: IEA electronic annotation

Associated genes (1):
- ECM38 (gamma-glutamyltransferase): marker via orthology, IEA based on Ggt1 (Rno)

Disease: aflatoxins-related hepatocellular carcinoma
A hepatocellular carcinoma that develops following exposure to aflatoxin.
Identifier: DOID:5022
Parent terms: is a hepatocellular carcinoma
